RNA polymerase II CTD heptapeptide repeat phosphatase activity
Sus scrofa, Gene Ontology annotations

Catalysis of the reaction: RNA polymerase II large subunit CTD heptapeptide repeat--phospho-L-serine/threonine (consensus YSPTSPS) + H2O = RNA polymerase II large subunit + phosphate.

Identifier: GO:0008420
Synonyms: CTD phosphatase activity; RNA polymerase II carboxy-terminal domain phosphatase activity
Parent terms: is a protein serine/threonine phosphatase activity; is a RNA polymerase II CTD heptapeptide repeat modifying activity
Child terms with annotated genes: RNA polymerase II CTD heptapeptide repeat S2 phosphatase activity (1); RNA polymerase II CTD heptapeptide repeat S5 phosphatase activity (1); RNA polymerase II CTD heptapeptide repeat S7 phosphatase activity (1)
Aspect: molecular function
Evidence codes: IBA biological aspect of ancestor; IEA electronic annotation

Genes annotated directly (8):
- SSU72 (SSU72 homolog, RNA polymerase II CTD phosphatase): enables, IBA; IEA
- CTDSPL2 (CTD small phosphatase like 2): enables, IEA
- A0A8W4FAN2: enables, IBA
- F1RF65: enables, IBA
- F1RF63: enables, IBA; IEA
- A0A4X1STL2: enables, IBA; IEA
- RPRD1A (regulation of nuclear pre-mRNA domain containing 1A): enables, IEA
- RPRD1B (regulation of nuclear pre-mRNA domain containing 1B): enables, IEA

Genes annotated directly: enables, IEA; IBA (5):
- RPAP2 (RNA polymerase II associated protein 2)
- CTDSPL (CTD small phosphatase like)
- CTDSP1 (CTD small phosphatase 1)
- CTDP1 (CTD phosphatase subunit 1)
- CTDSP2 (CTD small phosphatase 2)

Further genes annotated to more specific terms (1):
PPP2CA
